GO term: nucleotide transport
Species: Candidozyma auris
Database: Gene Ontology annotations
Description: The directed movement of a nucleotide, any compound consisting of a nucleoside that is esterified with (ortho)phosphate, into, out of or within a cell.
Identifier: GO:0006862
Parent terms: is a organophosphate ester transport; is a nucleobase-containing compound transport
Child terms with annotated genes: purine nucleotide transport (1); nucleotide transmembrane transport (1)
Aspect: biological process
Evidence codes: IEA electronic annotation

Genes annotated directly (2):
- B9J08_004735: acts upstream of or within, IEA
- B9J08_004829: acts upstream of or within, IEA

Further genes annotated to more specific terms (1):
B9J08_000434
